# NELL2

Organism: Homo sapiens
Source: Harmonizome dataset Pathway Commons Protein-Protein Interactions
Set type: interacting protein
Association: protein-protein associations from low-throughput or high-throughput protein-protein interaction data
Measurement: association by data aggregation

NEL-like 2 (chicken). The protein encoded by this gene is a glycoprotein containing several von Willebrand factor C domains and epidermal growth factor (EGF)-like domains. The encoded protein acts as a homotrimer and is found in the cytoplasm. Several variants encoding a few different isoforms exist, and at least one isoform appears to be a secreted protein. Studies in mouse suggest that this protein plays a role in neural cell growth and differentiation as well as in oncogenesis. [provided by RefSeq, Feb 2009] (NCBI Entrez Gene Database, 4753)

Genes (5):
- ATN1 (atrophin 1)
- ATXN7 (ataxin 7)
- CACNA1A (calcium voltage-gated channel subunit alpha1 A)
- GFI1B (growth factor independent 1B transcriptional repressor)
- PRKAR1A (protein kinase cAMP-dependent type I regulatory subunit alpha)

Link: http://www.ncbi.nlm.nih.gov/gene/4753
